Organism: Homo sapiens
Source: Harmonizome dataset GeneRIF Biological Term Annotations
Set type: biological term
Association: gene-biological term associations from literature-supported statements describing functions of genes
Measurement: association by literature curation

Genes (456):
STK11, BCL2, PITX2, NECAP1, AGER, GATA3, ZFHX3, CEP55, PDK1, UCP1, NCOR1, TGFBR1, ABI3, UHRF1, MIR30B, RBP4, BUB1B, HOXC9, EZH2, PARVB, TRPC6, SPHK1, WASHC1, MSN, TRPC5,
BDKRB1, TFEB, IKBKG, SH2D2A, H3-4, ITM2A, NCOA3, GIT1, GNRHR, DOT1L, IDH1, HIF1A, PIKFYVE, CHEK2, NUMA1, EDARADD, SUV39H1, COPS5, NKX2-1, NFE2L2, ACOD1, BAK1, USF1, TNFSF11, RACGAP1,
NOS1, GLTP, HSPA5, SLC25A12, DPYSL2, PTPRA, PML, ANGPTL4, RUNX1T1, RSU1, NF1, ATM, BTG2, HUWE1, TOLLIP, IL2RG, POLG, IL1B, IL18, LPP, ZW10, SGSM1, EDN1, ADIPOQ, FSHR,
MYC, ITGB3, USE1, MLPH, SMCHD1, GAP43, EOMES, KRAS, FERMT1, ASS1, CFTR, PAK1, CCL13, TLR9, CALM1, F2, DDIT3, WNK1, AR, PRKDC, RIPK1, JMY, CASP1, PHLPP2, SIRT1,
RAB8A, APPL1, TRAF6, SLC26A3, MIR217, HSP90B1, SELP, CP, GPD1L, TNFRSF11A, MIR210, DCDC1, POU3F2, AHI1, ZNHIT1, TNFRSF11B, COX4I1, GSTP1, NOX4, ACTR3, FAF1, MMP2, MMP14, LGALS9, CYLD,
ARF6, FLNB, CYBB, ITGB1, HNF4A, GFER, SMAD7, PRNP, PLA2G2A, MPP1, CASP3, PREX1, CIP2A, CD28, CD244, APP, GH1, CTNNA1, ERFE, BRCA2, OGA, MDM2, CCR8, CDH13, CXCL12,
CDKN1B, RINT1, ZNF668, MIR363, MAPK3, JUND, PDCD1, CTLA4, NBN, PACS2, RB1, DOK1, TAF6, FYRD1, ATG5, RANBP3, ADRB2, BAX, CCN3, SERPINE1, MTAP, SH3BP2, PTEN, RAB9A, ACTR2,
GATA6, ACSS2, MAF, GSTT1, IL15, ABCA2, ADAM17, DLC1, NFKB1, IL2, RAF1, IQSEC1, IL33, LMTK2, PTPN11, ACE, ANXA2, HTR2A, LAT2, ROCK1, LYN, CMTX3, DRAM1, ITGA3, MAPK1,
TNF, TH, IFNG, STK25, AURKB, PKD2, ATF4, ZMYND11, PPARG, STIM1, PRKCE, GTF2B, DNAJB11, NOS3, PSRC1, SCLT1, RGS2, GJA1, CDH23, CREM, MEX3C, POGZ, RELA, SCN5A, MACC1,
MMP9, VCP, LMNA, MAGEA11, ABCG5, KCNH2, MRC1, YWHAZ, ASPM, TRMT9B, KIDINS220, MIR181B1, DHH, CCND1, NBAS, NUCB2, SNAI2, ITGA6, ZFP36, ICAM1, CD9, PKM, MIRLET7A1, TPP1, ELAVL1,
PIK3CD, LIMK2, SIK1, TNFAIP3, REST, MPO, KCNJ6, SP1, APOB, OXSR1, BDKRB2, MYCN, CRYAB, SRI, HCFC1, CXCR4, SOX9, GSTM1, LIMK1, NR3C1, SMURF1, EP300, PAX2, PTPN1, EMD,
MIR224, HOPX, EGLN1, CD151, ZNF750, RRAS2, FAS, CMIP, PRKN, ESRRA, WASHC2C, SNAPIN, CEBPB, YARS1, HTT, AKT1, SCRIB, PHLPP1, LYPLA1, CTTN, ABCG8, FLNC, MIR21, SRC, CD40,
SLC38A2, SREBF1, NSD2, BABAM1, CDKN2B, HNF1A, ELMOD3, HRAS, NHERF2, FPR1, VAV1, S100A12, EPAS1, S1PR1, STAT6, MYBPC3, YBX3, ACD, CAPN1, TP53, TBX21, HNRNPA1, APLN, SNCA, RAC1,
ANXA1, LRIF1, CDHR2, KIF5B, MCPH1, RICTOR, MEF2C, NIT2, SLC26A4, BRAF, LEP, TOM1, KIF11, C4B, CXCL14, PDPN, ATP2B1, NHERF1, INSL3, YAP1, NLRP12, CDH1, TNFAIP8, FLNA, PRKCD,
ITGA2B, IL2RB, LIN9, DYNLL1, CDKN2A, CBX5, SLC12A1, CRK, SH2D1A, FURIN, CD63, XBP1, CCL18, HAMP, DOCK1, RAB36, FANCM, GOLPH3, IL6, FOXP3, CTCF, CTNND1, SLC28A2, UBIAD1, NPAT,
BCL6, TEK, APLNR, APC, CD2AP, NAT2, KAT5, KLF4, UIMC1, L1CAM, STAT3, RNF187, AGT, TNIP1, MARK2, CCL1, CDHR5, AP5B1, BCL10, LCP2, NXF1, PER2, ROMO1, FGFR2, UBE3A,
IDE, EPO, RHOA, MTOR, SHB, RNF111, MIR155, DOCK3, LIN28A, TP63, OXT, MITF, PIK3CG, MISP, NF2, AGAP3, WWOX, HMGB1, IL17A, CD274, ESR1, PRR5L, NPY1R, FZD1, TLR4,
EGFR, ILK, PRKCA, RARRES2, FOXO1, SPAG9, DEFB4A, S100B, BRCA1, RAD51, FADS2, PLK1, BIRC2, GCOM1, USP37, SRSF7, LYPLA2, SLC6A3, NOD2, CDKN1C, SOX10, PPP1R14A, BAIAP2, UBXN7, TRIP6,
CDC42BPA, KLF6, RIPK2, CDKN1A, RACK1, MBD1

Set: links
